Gene set: MP:0003656 abnormal erythrocyte physiology
Species: Mus musculus
Database: Enrichr library MGI Mammalian Phenotype 2017
Set type: genes associated with a phenotype

Genes (21):
Add2, RHCE, G6pdx, Ank1, Sptb, Prkag1, Hbb-b1, Rhag, Trpc2, Nfe2l2, Ampd3, Uros, Picalm, Eif2ak1, Aqp9, Spta1, Steap3, Bnip3l, Cd24a, Abcb6, Nmnat3
